# sphingolipid delta-4 desaturase activity

Organism: Macaca mulatta
Source: Gene Ontology annotations
Aspect: molecular function
Evidence codes: IBA biological aspect of ancestor; IEA electronic annotation

Catalysis of the reaction: an N-acylsphinganine + 2 Fe(II)-[cytochrome b5] + O2 + 2 H+ = an N-acylsphing-4-enine + 2 Fe(III)-[cytochrome b5] + 2 H2O.

Genes annotated directly (2):
- DEGS1 (delta 4-desaturase, sphingolipid 1): enables, IEA; IBA
- DEGS2 (delta 4-desaturase, sphingolipid 2): enables, IBA; IEA

Identifier: GO:0042284
Synonyms: delta-4 sphingolipid desaturase activity
Parent terms: is a oxidoreductase activity, acting on paired donors, with oxidation of a pair of donors resulting in the reduction of molecular oxygen to two molecules of water
